Organism: Homo sapiens
Source: Harmonizome dataset GO Molecular Function Annotations
Set type: molecular function
Association: gene-molecular function associations from curated gene annotations
Measurement: association by literature curation

Genes (28):
- COX15 (cytochrome c oxidase assembly factor COX15)
- MT-CO2 (mitochondrially encoded cytochrome c oxidase II)
- COX6A2 (cytochrome c oxidase subunit 6A2)
- COX6B2 (cytochrome c oxidase subunit 6B2)
- COX4I2 (cytochrome c oxidase subunit 4I2)
- COX7B2 (cytochrome c oxidase subunit 7B2)
- COX8C (cytochrome c oxidase subunit 8C)
- COX5B (cytochrome c oxidase subunit 5B)
- COX7A2L (cytochrome c oxidase subunit 7A2 like)
- COX7C (cytochrome c oxidase subunit 7C)
- COX11 (cytochrome c oxidase copper chaperone COX11)
- COX4I1 (cytochrome c oxidase subunit 4I1)
- COA6 (cytochrome c oxidase assembly factor 6)
- COX7A1 (cytochrome c oxidase subunit 7A1)
- COX5A (cytochrome c oxidase subunit 5A)
- MT-CO3 (mitochondrially encoded cytochrome c oxidase III)
- COX6B1 (cytochrome c oxidase subunit 6B1)
- SURF1 (SURF1 cytochrome c oxidase assembly factor)
- COX7B (cytochrome c oxidase subunit 7B)
- COX10 (cytochrome c oxidase assembly factor heme A:farnesyltransferase COX10)
- COX8A (cytochrome c oxidase subunit 8A)
- MT-CO1 (mitochondrially encoded cytochrome c oxidase I)
- CYB5A (cytochrome b5 type A)
- COX6C (cytochrome c oxidase subunit 6C)
- COX6A1 (cytochrome c oxidase subunit 6A1)
- COX7A2 (cytochrome c oxidase subunit 7A2)
- COXFA4 (cytochrome c oxidase associated subunit FA4)
- POR (cytochrome p450 oxidoreductase)

Gene set: oxidoreductase activity, acting on a heme group of donors
Catalysis of an oxidation-reduction (redox) reaction in which a heme group acts as a hydrogen or electron donor and reduces a hydrogen or electron acceptor. (Gene Ontology, GO_0016675)
Link: http://amigo.geneontology.org/amigo/term/GO:0016675
